Organism: Homo sapiens
Source: DGIdb

Targets (5):
- KCNA6 (potassium voltage-gated channel subfamily A member 6): blocker; GuideToPharmacology
- KCNMA1 (potassium calcium-activated channel subfamily M alpha 1): blocker; GuideToPharmacology
- KCNA3 (potassium voltage-gated channel subfamily A member 3): blocker; GuideToPharmacology
- KCNA10 (potassium voltage-gated channel subfamily A member 10): blocker; GuideToPharmacology
- KCNN4 (potassium calcium-activated channel subfamily N member 4): blocker; GuideToPharmacology

Compound: CHARYBDOTOXIN
